Human parainfluenza 3 virus (strain AUS/124854/74): curated Gene Ontology annotations
Source: UniProt-GOA
Evidence codes: ISS sequence or structural similarity

exo-alpha-sialidase activity (molecular function, GO:0004308)
- HN (Hemagglutinin-neuraminidase): enables, ISS
